RACTOPAMINE
Homo sapiens, DSigDB

Evidence: text mining of abstracts

Genes named with it (1):
- PTK2B (protein tyrosine kinase 2 beta): PMID 24671576, 23896139, 21178182, 21926323, 25006065, 21148782
